ALOXE3
Homo sapiens, Enrichr library BioPlex 2017

Set type: proteins that physically interact with the named protein or belong to its complex
Resource: http://bioplex.hms.harvard.edu/

Genes (17):
- B3GALNT1 (beta-1,3-N-acetylgalactosaminyltransferase 1 (Globoside blood group))
- CCDC27 (coiled-coil domain containing 27)
- DNAAF2 (dynein axonemal assembly factor 2)
- DPPA4 (developmental pluripotency associated 4)
- EDEM3 (ER degradation enhancing alpha-mannosidase like protein 3)
- GLIPR1 (GLI pathogenesis related 1)
- HERC4 (HECT and RLD domain containing E3 ubiquitin protein ligase 4)
- HOOK1 (hook microtubule tethering protein 1)
- HSPA8 (heat shock protein family A (Hsp70) member 8)
- HSPD1 (heat shock protein family D (Hsp60) member 1)
- MORN3 (MORN repeat containing 3)
- NBEA (neurobeachin)
- NECTIN2 (nectin cell adhesion molecule 2)
- SRC (SRC proto-oncogene, non-receptor tyrosine kinase)
- ZFHX4 (zinc finger homeobox 4)
- ZIC1 (Zic family zinc finger 1)
- ZSCAN12 (zinc finger and SCAN domain containing 12)
